# PMC6036268 F6

Organism: Homo sapiens
Source: Enrichr library PFOCR Pathways 2023
Set type: genes read from a pathway figure of a published paper
Resource: https://pfocr.wikipathways.org/

Genes (10):
MYD88 TLR4 TNF TBK1 TLR2 TLR3 IRAK1 TLR5 MAL IRAK4

Study: PMC6036268
